cell migration involved in heart jogging
Danio rerio, ZFIN single-gene phenotypes, by affected structure or process

The orderly movement of a cell of the myocardium from one site to another that will contribute to heart jogging.

Identifier: GO:0003305
Parent terms: is a cell migration involved in heart development; part of heart jogging
Aspect: biological process

Genes whose perturbation gives this phenotype (1):
- spaw (southpaw): (decreased process quality) md3Tg; y1Tg + MO1-spaw ZDB-PUB-130405-5
